# EIF3B

Organism: Homo sapiens
Source: miEAA, miRTarBase mature

microRNAs (8):
hsa-miR-124-3p, hsa-miR-151a-3p, hsa-miR-222-3p, hsa-miR-324-3p, hsa-miR-423-3p, hsa-miR-615-3p, hsa-miR-877-3p, hsa-miR-92a-3p
